cholesterol monooxygenase (side-chain-cleaving) activity
Bos taurus, Gene Ontology annotations

Catalysis of the reaction: cholesterol + reduced adrenal ferredoxin + O2 = pregnenolone + 4-methylpentanal + oxidized adrenal ferredoxin + H2O.

Identifier: GO:0008386
Parent terms: is a steroid hydroxylase activity; is a oxidoreductase activity, acting on paired donors, with incorporation or reduction of molecular oxygen, reduced iron-sulfur protein as one donor, and incorporation of one atom of oxygen
Aspect: molecular function
Evidence codes: IBA biological aspect of ancestor; IDA direct assay; IEA electronic annotation

Genes annotated directly (1):
- CYP11A1 (cytochrome P450 family 11 subfamily A member 1): enables, IDA PMID:11412116; IDA PMID:14657394; IEA; IBA
